Organism: Homo sapiens
Source: GenCC gene-disease validity submissions

Genes (1):
- DNAAF2 (dynein axonemal assembly factor 2): moderate (autosomal recessive, Ambry Genetics); definitive (autosomal recessive, ClinGen) PMID:19052621 PMID:23525783; strong (autosomal recessive, Labcorp Genetics (formerly Invitae)) PMID:19052621 PMID:24498942; strong (autosomal recessive, PanelApp Australia) PMID:19052621 PMID:31107948

Disease: primary ciliary dyskinesia 10
Identifier: MONDO:0012918
